MCM2 (minichromosome maintenance complex component 2)
Homo sapiens, TransmiR v3, ChIP-seq

Level 1: binding at a predicted promoter (188):
hsa-mir-4287, hsa-mir-4314, hsa-mir-378a, hsa-mir-106b, hsa-mir-4767, hsa-mir-6083, hsa-mir-300, hsa-mir-1183, hsa-mir-5585, hsa-mir-1248, hsa-mir-4315-1, hsa-mir-4254, hsa-mir-3201, hsa-mir-4775, hsa-mir-4530, hsa-mir-3652, hsa-mir-578, hsa-mir-10396b, hsa-mir-182, hsa-mir-6833, hsa-mir-15a, hsa-mir-4666a, hsa-mir-4278, hsa-mir-5002, hsa-mir-6856,
hsa-mir-5090, hsa-mir-6724-2, hsa-mir-5701-1, hsa-mir-1255b-2, hsa-mir-760, hsa-mir-568, hsa-mir-1302-3, hsa-mir-595, hsa-mir-944, hsa-mir-5009, hsa-mir-6724-3, hsa-mir-101-2, hsa-mir-600, hsa-let-7e, hsa-mir-6724-4, hsa-mir-4292, hsa-mir-7856, hsa-mir-6883, hsa-mir-126, hsa-mir-1250, hsa-mir-30e, hsa-mir-548f-2, hsa-mir-4315-2, hsa-mir-3196, hsa-mir-6799,
hsa-mir-5094, hsa-mir-6853, hsa-mir-7973-2, hsa-mir-4671, hsa-mir-6780a, hsa-mir-376b, hsa-mir-200a, hsa-mir-125a, hsa-mir-95, hsa-mir-6724-1, hsa-mir-4477b, hsa-mir-26b, hsa-mir-10226, hsa-mir-1908, hsa-mir-4672, hsa-mir-6734, hsa-mir-582, hsa-mir-4316, hsa-mir-10397, hsa-mir-1271, hsa-mir-199b, hsa-mir-3621, hsa-mir-6758, hsa-mir-4483, hsa-mir-9-2,
hsa-mir-1185-1, hsa-mir-548f-3, hsa-mir-5584, hsa-mir-4779, hsa-mir-4757, hsa-mir-5581, hsa-mir-376c, hsa-mir-128-1, hsa-mir-6787, hsa-mir-6832, hsa-mir-1284, hsa-mir-429, hsa-mir-16-1, hsa-mir-26a-1, hsa-mir-31, hsa-mir-550a-2, hsa-mir-3692, hsa-mir-99b, hsa-mir-4473, hsa-mir-3124, hsa-mir-8059, hsa-mir-10400, hsa-mir-3940, hsa-mir-1296, hsa-mir-4519,
hsa-mir-657, hsa-mir-548ar, hsa-mir-6073, hsa-mir-3200, hsa-mir-3154, hsa-mir-4489, hsa-mir-197, hsa-mir-887, hsa-mir-5707, hsa-mir-4668, hsa-mir-609, hsa-mir-4485, hsa-mir-4477a, hsa-mir-4801, hsa-mir-548u, hsa-mir-6129, hsa-mir-4804, hsa-mir-1302-10, hsa-mir-6165, hsa-mir-4665, hsa-mir-376a-1, hsa-mir-4753, hsa-mir-7161, hsa-mir-200b, hsa-mir-3648-1,
hsa-mir-1200, hsa-mir-6722, hsa-mir-3613, hsa-mir-30c-1, hsa-mir-3191, hsa-mir-8085, hsa-mir-6822, hsa-mir-555, hsa-mir-153-1, hsa-mir-4474, hsa-mir-4642, hsa-mir-4751, hsa-mir-6847, hsa-mir-3150a, hsa-mir-654, hsa-mir-4783, hsa-mir-637, hsa-mir-4323, hsa-mir-3919, hsa-mir-5187, hsa-mir-4294, hsa-mir-378d-2, hsa-mir-5692c-2, hsa-mir-12127, hsa-mir-4425,
hsa-mir-6823, hsa-mir-25, hsa-mir-4300, hsa-mir-5688, hsa-mir-9983, hsa-mir-139, hsa-mir-5787, hsa-mir-6738, hsa-mir-8089, hsa-mir-3120, hsa-mir-338, hsa-mir-661, hsa-mir-5004, hsa-mir-1537, hsa-mir-4467, hsa-mir-574, hsa-mir-6131, hsa-mir-3661, hsa-mir-6510, hsa-mir-586, hsa-mir-151a, hsa-mir-1180, hsa-mir-3134, hsa-mir-6084, hsa-mir-346,
hsa-mir-376a-2, hsa-mir-8078, hsa-mir-153-2, hsa-mir-93, hsa-mir-6716, hsa-mir-4295, hsa-mir-563, hsa-mir-1470, hsa-mir-6810, hsa-mir-12136, hsa-mir-10401, hsa-mir-6730, hsa-mir-614

Level 2: binding at a promoter supported by high-throughput data (73):
- hsa-mir-4258
- hsa-mir-5088
- hsa-mir-4458
- hsa-mir-4738
- hsa-mir-4644
- hsa-mir-6889
- hsa-mir-320a
- hsa-mir-6769a
- hsa-let-7d
- hsa-mir-593
- hsa-mir-30d
- hsa-mir-135a-1
- hsa-mir-581
- hsa-mir-1306
- hsa-mir-3651
- hsa-mir-4651
- hsa-mir-1273f
- hsa-mir-769
- hsa-mir-636
- hsa-let-7f-1
- hsa-mir-4796
- hsa-mir-6877
- hsa-mir-4459
- hsa-mir-3162
- hsa-mir-103a-2
- hsa-mir-3618
- hsa-mir-1182
- hsa-mir-135b
- hsa-mir-943
- hsa-mir-4448
- hsa-mir-4999
- hsa-mir-148b
- hsa-mir-6854
- hsa-mir-6850
- hsa-mir-4427
- hsa-mir-4517
- hsa-mir-4677
- hsa-mir-4680
- hsa-mir-1256
- hsa-mir-3198-2
- hsa-mir-1913
- hsa-mir-548o-2
- hsa-mir-4781
- hsa-mir-4690
- hsa-mir-6721
- hsa-mir-6866
- hsa-mir-3917
- hsa-mir-3199-2
- hsa-mir-4434
- hsa-mir-3610
- hsa-mir-7110
- hsa-mir-30b
- hsa-mir-561
- hsa-mir-3122
- hsa-mir-1249
- hsa-mir-6806
- hsa-mir-1273g
- hsa-mir-6859-3
- hsa-mir-5095
- hsa-mir-3117
- hsa-mir-551b
- hsa-let-7a-1
- hsa-mir-4461
- hsa-mir-103a-1
- hsa-mir-6762
- hsa-mir-6791
- hsa-mir-550b-2
- hsa-mir-1914
- hsa-mir-647
- hsa-mir-3658
- hsa-mir-3158-1
- hsa-mir-1303
- hsa-mir-3912
